Disease: Combined oxidative phosphorylation defect type 2
Species: Homo sapiens
Database: Orphanet rare diseases and associated genes
Description: Combined oxidative phosphorylation defect type 2 is a rare mitochondrial disorder due to a defect in mitochondrial protein synthesis characterized by severe intrauterine growth retardation, neonatal limb edema and redundant skin on the neck (hydrops), developmental brain defects (corpus callosum agenesis, ventriculomegaly), brachydactyly, dysmorphic facial features with low set ears, severe intractable neonatal lactic acidosis with lethargy, hypotonia, absent spontaneous movements and fatal outcome. Markedly decreased activity of complex I, II + III and IV in muscle and liver have been determined.
Identifier: ORPHA:254920
Parent terms: is a Mitochondrial disorder due to a defect in mitochondrial protein synthesis; is a Neurometabolic disease

Associated genes (1):
- MRPS16 (mitochondrial ribosomal protein S16): disease-causing germline mutation(s), PMID:15505824
